# Sensorineural Hearing Loss

Organism: Homo sapiens
Source: miEAA, HMDD precursor

microRNAs (4):
hsa-mir-182 hsa-mir-183 hsa-mir-34a hsa-mir-96
